ascending aorta development
Rattus norvegicus, Gene Ontology annotations

The progression of the ascending aorta over time, from its initial formation to the mature structure. The ascending aorta is the portion of the aorta in a two-pass circulatory system that lies between the heart and the arch of aorta. In a two-pass circulatory system blood passes twice through the heart to supply the body once.

Identifier: GO:0035905
Parent terms: is a animal gross anatomical part developmental process; part of aorta development
Child terms with annotated genes: ascending aorta morphogenesis (4)
Aspect: biological process
Evidence codes: ISO sequence orthology

Genes annotated directly (1):
- Lox (lysyl oxidase): acts upstream of or within, ISO

Further genes annotated to more specific terms (4):
Hes1, Tgfb2, Hey2, Sox4
